negative regulation of translational frameshifting
Macaca mulatta, Gene Ontology annotations

Any process that stops, prevents or reduces the frequency, rate or extent of translational frameshifting.

Identifier: GO:2001125
Parent terms: is a negative regulation of translational elongation; is a regulation of translational frameshifting
Regulates: negatively regulates translational frameshifting
Aspect: biological process
Evidence codes: IBA biological aspect of ancestor; IEA electronic annotation

Genes annotated directly (2):
- SHFL (shiftless antiviral inhibitor of ribosomal frameshifting): involved in, IEA
- RACK1 (receptor for activated C kinase 1): involved in, IBA
